GOBP_PYRIMIDINE_RIBONUCLEOTIDE_CATABOLIC_PROCESS
Mus musculus, MSigDB 2026.2.Mm, GO biological process

pyrimidine ribonucleotide catabolic process

Exact source: GO:0009222

Members (13):
- Entpd5 (ectonucleoside triphosphate diphosphohydrolase 5)
- Upb1 (ureidopropionase, beta)
- Nt5c (5',3'-nucleotidase, cytosolic)
- Entpd6 (ectonucleoside triphosphate diphosphohydrolase 6)
- Nt5c3 (5'-nucleotidase, cytosolic III)
- Entpd4 (ectonucleoside triphosphate diphosphohydrolase 4)
- Dpys (dihydropyrimidinase)
- Cda (cytidine deaminase)
- Dpyd (dihydropyrimidine dehydrogenase)
- Upp1 (uridine phosphorylase 1)
- Entpd7 (ectonucleoside triphosphate diphosphohydrolase 7)
- Nt5m (5',3'-nucleotidase, mitochondrial)
- Upp2 (uridine phosphorylase 2)
